# PMC4313578 F3

Organism: Homo sapiens
Source: Enrichr library PFOCR Pathways 2023
Set type: genes read from a pathway figure of a published paper
Resource: https://pfocr.wikipathways.org/

Genes (9):
DEPTOR FOXO1 FOXO3 IGF1 MLST8 MTOR RHEB TSC1 TSC2

Study: PMC4313578
